# KDM5B 21448134 CHIPSEQ MESC MOUSE

Organism: Mus musculus (genes given as human orthologs)
Source: ChEA3, literature ChIP-seq library
Content: genes bound by the factor in one published ChIP-seq study

Putative targets (3312):
MYPOP, EIF4E3, PCDHGA9, HYDIN, SET, SEC61A2, GLIPR1, MTOR, SNORA21, BPNT1, IER5, FOXC2, SNORD19, NEBL, DCK, RAMP2, ACBD3, KLHL21, TUT4, ETV5, MDN1, RAB29, PHTF2, AKIRIN1, QTRT2,
NOL11, RAD17, FKBP3, ARG1, TTC1, RBM25, ARL5B, ROCK2, UGGT1, SLC44A1, SLC25A21, RHOF, GABBR1, NUBPL, DDHD2, PMP22, PCNX2, BAZ1B, PSMB7, GMPS, LAMC1, CBLL1, RBM18, RC3H2, PDE7A,
E2F5, OSBPL9, KDM1A, DDX24, AEBP2, NCAPH2, LRPPRC, CFTR, PLPBP, PKP4, SALL3, MT1A, SVOP, ZC3H8, RABGAP1, DLG4, KNTC1, SHQ1, ZBTB41, MASP2, SNRPD1, PXK, PMPCB, EXOSC1, CFDP1,
PARG, BRCA1, VAPB, PBK, BMS1, NRP1, PITPNA, SYT14, HASPIN, ORMDL2, TTC39B, AP1G2, SOST, UBE2B, NDC1, SREK1, CRBN, TMEM177, HOXD8, RUFY2, VPS4B, POU3F1, NFRKB, EAF2, TTC9C,
ATXN2, ATXN10, PLAU, CNOT6, ST7L, USP10, KLHL11, ILF2, SMAD1, PHOX2B, DHX38, MLH1, MRC1, EPB41L4A, GOPC, MSH6, TPD52L2, CSF2RA, PUS3, VRK2, SOCS7, SUGP2, BLMH, FASTKD4, CEP192,
TTPAL, ABCC1, TOMM70, CDK11B, JPH4, STAM, NUSAP1, KLHL25, KPNA6, MEST, RBM28, DCTN1, EOMES, NR4A2, NBR1, ZKSCAN5, LHX5, ARHGAP19, DCUN1D5, UQCRB, TNPO2, IRX1, RBM34, PCDHGB4, SEC61G,
DNTTIP2, N4BP2L2, FAM135B, TEX9, TRPM7, YTHDF1, SLTM, PPP2R2B, USP2, LCTL, LEO1, TTC14, NSG2, PAQR3, NFX1, RRP1B, RFWD3, SRP14, AGK, CDK7, SGMS2, INTS4, G3BP1, DCAF12, ALKBH1,
CTNNA1, NOD1, ZNF292, SLC9A9, URB2, IL6ST, PAK1IP1, IPO9, MIX23, DONSON, UPF3B, SPTLC2, AZIN1, SNX2, ADGRE5, KDM6A, SLC7A10, IDH3A, COBL, UBXN7, CHRNA1, NUP43, CEP76, PFAS, TTLL6,
POU4F2, GTF2B, RIOK2, CCDC43, RAB14, DDX47, CHL1, KPNB1, SLC7A6OS, CCNL2, LTA4H, TADA2A, IREB2, UBA1, MIR7-1, GGA2, ELMO1, FAM169A, UMPS, HUWE1, TMED2, SLF2, NKX3-1, SIX2, FFAR4,
HSP90B1, FAM13B, GTPBP3, CORO6, SPCS2, HOXA2, FAM114A2, DPH7, NUP35, OGDH, HOXB6, ZDHHC13, BANP, MIA3, CDCA4, ZRANB1, NUB1, IFT80, GMDS, MRPL9, AURKB, SNORD70, HAND2, PSMC6, VGLL4,
PLEKHA1, PDE4D, EIF3C, FARSA, NOTCH4, DENND6A, FOXF2, NPM1, NRDC, CTDP1, PEG10, XPO5, RBPMS, ZHX2, STAG2, DIP2B, C1QBP, NTAN1, GRB10, FNBP4, SEC14L3, MAPK1IP1L, SUPT6H, VPS29, NKX2-2,
MRS2, KMT2C, EGFR, HMMR, BAHCC1, MGMT, KIF1C, NSD3, NKAIN2, PPFIBP1, MCM4, NAA38, MYH13, LDB2, MACROD2, BCAS1, DHX9, LCORL, RAB3A, PITX1, B4GALNT2, BUD31, TLL1, SEMA6A, ATXN3,
STAT5B, STAT3, ARGLU1, RNF217, CCDC124, GLO1, IPO7, AURKA, ONECUT1, MCM6, FRMD3, UQCRQ, BOK, SON, CDH3, VDAC3, PRDM4, CEP95, EN2, AP1AR, CCT3, NCAPG2, HYLS1, PCP4L1, GATA6,
GK5, IGFBP2, CHRNB3, BRD2, HOXB3, PRPF4, TAF7, GABRP, PAK4, DCTD, CRKL, PYGO1, SMPD4, CR2, CDC45, EXOSC2, RHEB, LGR4, HOXB8, TRMT13, SMC4, ST3GAL2, MON2, SNAPC3, AMZ2,
MOB4, DCLRE1C, SNAPC4, ELAVL2, ACSM4, DNAJB6, FAM193A, KIF20A, DNAJC13, APPBP2, SMCR8, SOX1, KAT6B, CSNK2A2, PPP1R1B, RBL2, SLC20A1, CDC73, CDK12, LHX9, SLC25A4, PRP4K, CNOT2, NFYA, GAB1,
TXN2, BDP1, SNORD91A, ZCCHC8, TMEM63A, PITPNC1, SETDB1, CCT2, SURF4, HELLS, RBM39, SSB, TTLL10, SRGAP3, NCAM1, CAND1, MASTL, UCP2, SPRED2, SLC30A3, TCEA1, STN1, CCDC25, CYBRD1, PCTP,
ERI2, NAP1L4, LTV1, ADNP, FBLIM1, LRRC3, CUL3, PHF20, HOXA6, NECTIN3, FUZ, MAF, NUP98, RPL31, MIR668, HDDC2, COPS7A, TEX14, PBRM1, KIAA1217, SLC25A3, EFNB2, CHD9, SETX, CCDC40,
EIF4H, ATG4C, RNF6, NKPD1, DTNB, SKA2, BIRC6, XIAP, MORC1, ANKRD45, RAD50, HOXA9, SCARNA9, YES1, PES1, USP38, H1-0, TFDP2, PRPF38A, CIAPIN1, RNPC3, TNPO1, XPOT, HNRNPA3, CHRM1,
FBXW7, XAB2, EI24, MED19, VAT1L, KREMEN1, ZNRF1, KBTBD8, ELL3, CCT4, DLX5, G2E3, RPL5, ASF1B, RNF10, TRIB2, RHOT1, GRSF1, DROSHA, PRPF39, NXPH3, EFCAB5, B4GALT6, CTPS1, COPS5,
WTAP, TRMT11, GLT8D1, PKHD1, PARK7, INVS, CPSF6, SFXN1, FBXW2, SNRNP70, ITSN2, PTCD3, CCNF, NID2, CCAR1, MMS19, UPF1, FANCI, GAD2, CSNK1G1, NAA30, STIP1, ATP13A1, GLDC, MTIF2,
ADGRG1, TLE4, WDR1, SAP130, ATF7, DYNLL2, EP300, KHDRBS1, JPT2, STRN3, GPSM2, DNAJC8, TNPO3, TTC3, GNA12, LUC7L, UBAP2L, ATRNL1, ABCC5, EDA2R, GABRR2, NXF1, EIF3M, TRIM27, FNTA,
UBR7, KIF15, FBH1, PAXBP1, ZNHIT6, FRMD4B, PHF19, NCBP1, CENPK, EXOSC8, ANKRD28, GTF2A1, MED15, IHO1, PARVA, GNL3, TACC3, WDHD1, SNRNP200, MCTP1, SH3PXD2A, HERC1, ADGRL1, CHEK2, TSC1,
RAB5A, ASAH1, ATP6V0A1, SNORD64, GLRA1, NFAM1, FNIP1, COX10, C9, USP42, JAZF1, MAK, ERGIC2, SNORA15, DHRS7C, NOG, DDX46, IARS1, NR2C2, PDE12, HJURP, TOP1, HSPA14, PALLD, MYO18A,
COL15A1, PSME4, PNISR, CCDC42, RIBC2, ASNS, TMEM41B, RABEPK, TASP1, NEUROG3, PRR11, WDR36, PARN, PWP1, CENPU, DARS1, NARS1, TM7SF3, KRAS, AMMECR1L, PAX6, TVP23B, HOXB7, FOXRED1, BCLAF1,
FAM76A, CDCA7, FGFR1OP2, RAX, NUTF2, NQO1, NTRK3, MIR98, NAE1, WRN, DLG2, LSS, GART, WARS2, NAA20, CEP43, DPM1, SNORA23, MAP3K7, RAD51B, WRNIP1, PRPF19, IRX5, RRAGC, CHD2,
PLAA, KDM1B, TOP2A, RGMB, MPZL1, MED1, CDX2, ZZEF1, TIAL1, NUCKS1, DICER1, HNRNPA2B1, BCCIP, TAOK1, SENP1, POLDIP2, STXBP4, CXXC5, HMG20A, PLCH1, RANBP3, GALNTL6, KDM4A, CBL, ZIC1,
MIR323B, SCEL, SAT2, SRP72, KCNK13, TRIOBP, PPID, ATAD2, REST, ATRX, DENND2C, TNRC6C, FASTKD2, BTF3, PIKFYVE, FOXK2, METTL3, MGAT4A, TUBGCP5, ABR, MTHFD1L, ZNF496, EAF1, NXN, RFC3,
DYRK1A, PRR3, CLPB, CDC6, MAGI3, GPATCH3, ATP6V1C1, CHTF8, DNAJA1, TTC29, ACIN1, SLCO1C1, NKTR, IL2, DNAJC7, RAB1A, TPD52, CLK2, BIRC5, ANO2, SPOP, KCTD3, PASK, SSBP1, PDIA6,
ATP1A1, CTBP1, WSB1, USP33, PTPN12, MON1B, ZFP42, SMARCE1, IGSF8, TRIM33, NACA, GSTZ1, RTN4, HTR2B, SOX6, TMEM106A, MID1, SHH, SMARCC1, ILF3, ISL2, RIF1, CDC27, SLC10A1, CUEDC1,
TAF8, CDKN2D, MYO10, TMX3, ATF2, TAX1BP1, FUBP1, ABL2, SUN1, TRMT6, CUL2, AKAP12, GTF2E1, DCAF8, UHRF2, SMYD4, GOLM2, POLH, ENOPH1, DCUN1D2, PPP4R3B, ZFP1, TOMM34, SMG6, TRIM37,
SNW1, GSTA4, CBX3, USP16, DRG1, NUP155, CD81, SLC20A2, GLYR1, GFM2, TGFA, HSPA4, GDF11, NPFFR1, NEMP1, STMN2, TNS3, WDR48, SRSF7, PRKCI, SRFBP1, SCAF11, TBCD, UTP20, TNRC6A,
TET1, MYL2, ZBTB37, IRGM, FANCD2, IK, SNORD67, RUFY1, PAX5, EIF2B3, RSF1, DCC, PKM, PER1, ARMC3, PIN1, CDKN2A, TERF1, NOP58, HOXC10, FGF9, HOOK1, DRAM1, CALCOCO2, UBE2J2,
RAB21, RIC8B, SMG5, MAP3K12, QSER1, PACRGL, PRPF3, ORC1, EEF1E1, IQGAP2, AP1M1, NDC80, CEBPZ, RBBP6, MAML1, RAB5B, SOX14, USP48, POLR3G, ADSS2, MRPL39, CFAP36, BECN1, TSPAN13, LIG3,
HOXD10, SUZ12, MKLN1, GABRA6, RANGAP1, PSMB1, KDM2A, HNRNPH3, NKX2-5, BRIX1, WAPL, ATP5MC1, CDV3, RBBP7, TAF1, SERBP1, ATP6V1B2, SLC2A3, MBTD1, FAM133B, ACSL3, DSP, SBNO1, TRIM67, FAM110C,
RAB26, SENP6, GORASP2, IWS1, KTN1, EHMT1, SRPRB, DNAJA3, CEP295NL, ODF2, CPEB4, TRMT10C, ETAA1, MYBBP1A, EIF2B5, RBSN, SNORD103C, UTP14A, RACK1, ALKBH5, VPS35, HNF1B, SLC10A7, SMC2, OLIG2,
DOCK5, SFMBT2, AARS1, UBR3, COCH, SIX4, SCAF8, GCSH, PSPC1, ATIC, SYT16, ASXL2, GTPBP4, HERC4, CALM2, NEDD4, GNPAT, CCDC117, THRAP3, SKP2, EXOC6, DSG4, HOXA7, EIF3A, PRDM16,
COL4A2, POLG, ALX1, SKIL, PPP2R3C, PPWD1, USP24, RIOK3, CCDC77, MEIS2, MCM9, SAP30BP, TNIP1, CTDNEP1, ZRANB2, NCAPH, EFR3B, COX6C, RACGAP1, PPP4R1, CD164, RALYL, ORC3, VMP1, TRIP12,
DR1, CCNK, PDK1, BCKDHB, MICU3, ALDH3A2, TRAPPC10, GPRC5C, RER1, DNTTIP1, SEC62, GOSR1, ZPBP, RAD51AP1, RAD51D, ATP9A, PKD2L2, MDM4, DNAJC19, AVL9, BLM, SEC16A, PPIG, CHRNB1, POLR2A,
HELZ, PPP2CA, SEC24A, UBE3C, ST6GALNAC2, COQ10A, ASF1A, POGLUT2, CREBZF, PNRC2, GPR39, ANGPTL3, KLHDC4, TENT2, PSMD12, CHD1, SRSF6, WBP4, JPH2, EIF6, TBX3, BTD, IGSF9B, MTRR, GEMIN2,
APC, HMGXB4, EGLN1, RNFT1, ARID1A, GTF2H2, MDH2, OGDHL, EHBP1, CBX1, CNTD1, NGFR, MTMR4, MYH10, BNIP3, PDS5A, GUF1, LRRC52, OTX1, THAP12, CRTAP, VPS54, ARB2A, PHB1, ECT2,
ADAMTS2, FBXO47, NRN1, TRAPPC9, MINK1, API5, KIF20B, CAMK2B, NR2F1, CLSPN, CHRDL2, ZC3H14, MED4, DDX31, RPA2, NIPBL, MIR485, VAC14, CD9, MTDH, XBP1, MYOM2, MCM10, ZFP91-CNTF, ZRSR2,
DLX2, COX5A, GRB2, KARS1, SNAP91, HAS3, MAN1B1, MAST1, ATP5F1A, TBCB, RPE, RRN3, SRCIN1, INTS11, TBL1XR1, IL12RB1, TUG1, RAPGEF6, C2CD3, CNOT1, NDFIP1, ABCC4, AP3B1, ZMYM1, MNX1,
PCDHGA6, CMTR1, FRY, ANAPC10, SGCA, DGKE, NDUFAB1, SIRT1, WDR31, RRBP1, PHACTR4, BLTP3B, XPO4, FARSB, HOXB2, ADH5, MIR186, SCYL3, FNBP1L, PRKAA1, NRF1, MED14, NUP205, CCNT2, EIF2D,
TRIM47, TAT, SAFB2, AFG3L1P, NUP50, LTBP3, INPP5E, GATA3, MED17, HECW1, ARID5B, EXOC6B, PDCD2, NRP2, EEF2K, RRP12, SFRP4, CEP78, ZFAND5, MTMR2, ENOX1, MBOAT2, GPM6A, SNX24, SLC7A8,
PPFIBP2, PLA2G7, HNRNPK, NELFA, NFYB, TMEM150C, PNRC1, CRAMP1, FDFT1, HCFC1, KRR1, TMEM38A, BZW2, AP3M2, ACTR8, DHX33, NUP37, GLUD1, POC5, UBFD1, DBR1, UEVLD, MYNN, KRTAP13-1, PRDM15,
DERL2, PSD3, TRIM71, G3BP2, CSF2, LGALS12, LNX1, PCDHGB1, TXLNA, ARMC8, MRPL35, DDX18, CLINT1, CRLF3, CRK, RNMT, HDLBP, GOLPH3L, RNF145, ANKRD33B, TTL, MTF2, LAMP1, CDCA8, HEATR3,
CLEC14A, CHERP, ESD, GJA5, GNPDA1, FOXD4, SNORA28, GAP43, TANC1, UTRN, TRPM6, CSRP2, CAPRIN1, TBX1, GNB1, TMEM97, SBDS, DHX16, EYA3, EBF2, CERT1, PATZ1, MACF1, PIAS2, CLTC,
HSF2, DDRGK1, CENPC, RMND1, WDR3, GSE1, SRBD1, GPBP1, TARS2, METTL16, DNM1L, KATNB1, WASF2, APPL1, RNF114, GDF6, ERBB3, ASIC2, OCIAD1, CDC42EP4, CUL5, ABI3, ZFP91, TBX15, KLHL12,
HBS1L, TMPO, TERC, CHD6, MSRA, ZFP62, APLP2, SBK1, STRIP2, SFSWAP, DPYSL2, IVNS1ABP, ZNF106, COPS3, FAM168B, STX8, MMUT, NR3C2, UBL7, SRSF2, TATDN2, IARS2, EVI5, UBXN4, BRCC3,
HS3ST5, PAF1, ARL4A, TRIP4, CDC23, RC3H1, NACC1, HMGN1, FBXW11, CHMP3, PDCD4, NUP88, ARFGAP1, NAAA, HIF1AN, PCDHGA8, IPPK, KIF13B, USP22, TAF5, SLC27A1, MCM3AP, HOXA10, MEGF10, STOX2,
UBP1, PPP2R1A, PWP2, DMRT3, NCKAP1L, ENPP3, WDR62, GGA3, KIF23, TMEM209, GDPD1, CCT8, SEZ6, PDPN, FFAR3, CHST5, DLX1, TXNDC9, TAL1, EIF4G1, SLBP, TRPC4, PUM2, MIR874, SMYD3,
STRADA, RBBP5, PDX1, SIX1, TSR1, KDM2B, GSX1, CWF19L1, DESI1, SKAP1, RANBP9, ASCC3, PAX1, GATB, EIF4B, ABCE1, MAGI2, FEM1C, CWC15, WDR11, ITM2C, FADS2, PCNT, SPG11, FAM174B,
ZNF638, HELQ, HNRNPM, DLST, DNAJB11, LMTK1, DDX39A, GJD3, VMA12, CAP1, TRPC5, DDX3X, ATG16L1, HMX2, DCAF1, IKZF1, PATJ, PSMA4, CACNA2D3, HLX, GBX2, GLRA3, CSNK2A1, RNGTT, TCP1,
ESRP2, DPEP1, PHF10, METAP2, UTP4, SEC14L1, HPGD, PURB, YWHAZ, PLEKHA2, DDX6, AQP11, FOXL2, GOLGA7, ARL6, WDR82, CENPV, INCENP, HNRNPC, TXNL4A, TNFAIP1, STYX, TLX3, ADPGK, PARP1,
UQCRC2, MED23, CASP2, TUBA1A, THOC3, PLEKHG3, SLC22A5, SNRPB, SNORD90, BTBD17, DDX10, RPS27A, CHD4, SPDL1, ASXL1, ABRAXAS2, KIF11, SNORD82, PHKG2, ONECUT2, TCERG1, ELAC2, WDR43, FOXA1, SMARCA5,
TRMT5, POLR1B, NUDT9, PSMA5, RIMKLB, EME1, MELTF, R3HDM2, PPP3R1, YEATS2, POU3F2, PSMA6, TBC1D8, SIN3A, TBC1D31, SLC12A7, TBCEL, BZW1, MTO1, SDHA, ADARB1, PRRG4, ORC6, KATNA1, CYFIP1,
TTC13, FRG1, PDIA3, SEC31A, PSMC3IP, PRIM1, NAMPT, NEK1, PPP2R2D, PFKP, PKP2, TUBB3, SPAG5, BRAF, ZC3H11A, CTH, PMFBP1, VPS26B, SLC6A2, HOXC8, TRIP13, GNL2, WNT6, THAP1, RFC4,
CWC22, MTHFD1, EPS15L1, CBFA2T2, STAU2, CELF1, SCARNA8, CEP68, LIFR, ADGRG7, RNLS, PDCD10, ALS2, GBF1, HECTD3, PCGF3, POP1, PSMA2, NOL10, LRRK2, TMPRSS5, ZSWIM7, SLC12A4, NOM1, NUP160,
INO80, PRDM14, EPHA8, USO1, TCL1A, PSMD3, HUS1, SKP1, MTMR7, NKX2-1, FAM120A, DAW1, PSME3, ADARB2, TBC1D9B, FBXO9, SP3, EXOC4, ADORA2B, ESPL1, TIPIN, ZNF148, AKAP10, PNO1, PHIP,
REL, HOXD13, PA2G4, CTNND1, RAB8A, LAP3, BAZ2B, DEGS2, HAUS6, XRCC5, RCHY1, NPLOC4, GPRIN3, CLEC16A, MRPS35, WDR33, SYDE2, APOOL, GTF3C1, ATL2, DYNC2H1, TOMM20, ZC3H18, RARS1, POLR1A,
MYSM1, THUMPD3, PRMT7, PCGF2, GREB1L, NIFK, ARHGAP11A, MPV17, YWHAE, NME2, SAR1A, GPN1, GLG1, CBX2, PDCD11, SIPA1L3, FOXB1, ATR, HSPG2, MGA, RPTOR, CACHD1, ARID4A, FAM20A, COG4,
COMMD8, PCDHGA1, ADGRV1, SMCHD1, AGPS, TNKS, ZC3H15, LONP1, MYO1C, CDH1, HEATR1, FGF4, UST, TIAM1, TBC1D15, PPIP5K2, CLPTM1, NAA50, ENAH, PRRX1, INTS8, LEAP2, TMEM87A, SNRPN, HOXD3,
CORO1A, DDX20, JADE2, BTF3L4, HOXC9, FCF1, HOXB9, TENM1, SPAG9, SOD2, HNRNPDL, VPS37A, ERLIN1, BARX2, SP1, LIN9, KAT6A, SYN2, UPF3A, SCO1, RNU11, NEMF, LUC7L2, PCDHGA3, ATP13A3,
PCDHGA4, POLD3, CTR9, SERTAD4, METAP1, PHF12, MRE11, DKC1, ZIC4, NFKBIA, SND1, DNAJC10, CNOT3, ZFC3H1, PEX12, PRC1, TOGARAM1, FOXD2, IRF1, SNORD7, ADGRG5, PRPSAP2, PGS1, SUMO2, KPNA3,
CARS1, HOXA3, TTLL4, BRD4, CORO2A, CAVIN1, SNRPA1, DHX29, MEIS1, ERH, SGCD, KPNA2, CENPN, MTFR1, UNCX, SETD5, DDC, MAMDC2, WWC2, SLC25A12, SNORA20, PRDM8, WAC, BAIAP2, MBNL2,
FIP1L1, TRAP1, AFG3L2, ARID1B, RAP1GAP2, KCNQ1, RAB4A, ATXN1L, TMEM131, SSR3, SLC6A6, AIDA, GEN1, FBXO3, NOB1, MAPK1, ABI3BP, SMC3, CEP112, MED13, GALNT2, PRPF38B, HOXC13, TUT7, SDHD,
GRIK2, CEP57, MFAP3L, SRR, MIR10A, TEP1, SPNS3, PBX4, TMEM183A, SCD5, PPP1CC, PPAT, PARL, GTPBP10, SQSTM1, GOLGB1, LMX1B, NTN1, MIER1, AP3M1, SLC6A7, CDC5L, GSPT1, ACAP1, DNMT3B,
WDR59, PHC1, YBX1, WDR26, FXR1, PTGER4, PDCD7, POLR3F, MOCOS, KDM4C, EEF2, STT3B, THSD1, ST6GALNAC1, PDLIM3, CSNK1D, DIMT1, FCHO1, RNF4, FNDC3A, FUS, NAA16, OGT, PLA2G15, JMJD6,
CPSF7, SMG7, SMC6, NOP14, TPP2, LAMTOR5, TMUB2, CDK1, ATP5MK, EZH1, CAPZA1, ASH2L, NAA35, NEDD4L, ARHGEF18, RPF1, WEE1, ATRIP, EML5, ATMIN, NPEPPS, IBTK, TBP, EWSR1, WDR77,
PSMC5, OSBPL1A, PLK4, CAPN7, GRID2, DBF4, CDH13, DYNC2I1, RABGAP1L, RNF111, SENP5, DUS2, LHX2, KIF18B, ANKRD10, PAICS, GEMIN5, FBXW4, SLC38A2, RNF2, RSRC2, SCAMP5, PPM1A, RNF216, FOXD1,
PPIL4, SEC63, SF3A1, DYNC1LI2, ZNF394, HIC1, HORMAD2, CDCA5, SOD1, DHRSX, MYO16, TM9SF2, BAZ2A, CNTNAP2, RPS16, SGO2, IRF6, ADAMTS18, DDB1, ELP3, MAP3K3, CCNI, DMXL1, YIPF4, SUPT5H,
AGGF1, EIF3D, KLRG2, POLG2, RUNDC3B, REV3L, SNORD66, ABCD3, LTK, CSTF2, RANBP17, TANGO6, ACVR2A, SLC12A8, TBCE, ERN1, HEXIM2, FBXL8, LSM12, EFTUD2, LARS1, VAX2, GRPEL2, TFDP1, LATS1,
PSMD11, CCNB2, AKAP1, HDAC4, SHROOM1, SETD1A, EBF1, CISD1, USPL1, NFU1, ATXN7L1, TMEFF1, TRAF7, MMP28, FOXB2, ARIH1, NISCH, TRNT1, TMEM231, NAT10, PDE7B, HELT, CIAO1, POLB, KATNAL2,
TYMS, TRIM23, DEK, DDX23, VPREB1, FHIP1B, ATP2A2, JMJD4, CDC42, FYRD1, COPB1, ZNRF3, HNRNPR, COX7A2, SERTAD2, STAC2, COPS4, AFF4, MPHOSPH10, PRKAR1A, PCF11, DYTN, GAREM1, UCK2, PAFAH1B1,
POLR2I, ELP2, SETD2, BTG3, HIRA, RNASEL, NKX6-1, HMGN2, USP8, ATG3, SFI1, NASP, NUDCD1, SYMPK, CDC25A, SAE1, CPEB3, UBE4B, ATP5PB, ZFPM2, DLGAP5, NPTX1, SECISBP2, CAMK2D, LSM1,
CEP170, PSMC2, MMADHC, HES1, HNRNPLL, DST, PPP1R12A, TENM2, TMX2, PSME3IP1, ELL2, PPP2CB, MRPS27, PSMA3, CCNA2, DPY19L2, CHD8, SF3B3, PICALM, PLD1, PAX3, IFT20, SEL1L, FAM107A, CRHR1,
SRRM1, DDX5, HEATR6, DLX3, BRWD1, DPP6, PHLPP2, ST13, TMEM161B, TMEM134, ACACA, NR1H3, TTN, AFF1, PSMA1, SHMT1, PLAT, PPP6R3, FAF1, HSPA2, UBR2, USP32, ASCC2, TSC22D4, HEXB,
RSBN1, TCHH, SNORD92, SLC7A5, MMAA, DBX1, BRPF1, MOS, SMARCAD1, MAX, RAD21, COX11, ABCB11, FBXO30, NBEAL1, ITGA6, MAFA, SCAF4, MIRLET7D, CKAP2, ATP5F1C, CPE, PDXDC1, EIF2S1, DNAJC1,
ST6GALNAC3, PAXIP1, OSR2, FBL, PITRM1, EIF2AK3, PRPSAP1, EMX1, NONO, CHD3, SRSF3, CABP7, DNAJC27, SNRNP40, RAB2A, ZFAND2A, AHCYL1, YWHAQ, MED12L, ATP6V1B1, HNRNPUL2, FOXN1, BUB1B, NUCLEOLIN, CKAP5,
STAT2, BCL6, ALPL, ZIC2, ETF1, NAGA, SLC7A6, PCDHGB2, SART3, CFLAR, CLCN6, PRDM6, CCNT1, GANAB, KCNN2, ACTL6A, HOXD9, TARS1, RBM20, CEP152, HYCC1, ATPAF2, ARL5C, TLN1, SNRNP48,
TNKS2, ABCA5, CABIN1, ABCA13, CLDN3, MTBP, NCAPG, FN3KRP, RNF141, FAT1, NLRC4, USH2A, IQCB1, PLCE1, EED, TDRD12, HADHA, SCN5A, GMNN, USP14, CCNY, TMCO1, HOXB5, SMURF2, GHRL,
NVL, HBP1, MLLT6, PPP2R5C, TLK1, RRS1, CBFB, FBXO5, TAF2, TRMT1, PHRF1, ENPP7, RPAP1, ADRA1B, LRP3, SLC25A13, OTX2-AS1, XRN2, LRP2BP, TUT1, ZMYM2, RASGRP1, KIF14, MYO19, TMEM216,
DGKH, DNAJA2, NMU, ACTN4, RFC1, CNOT9, MBTPS1, BAG6, PTPRU, SOCS5, OSBP, CENPE, MTUS1, NSFL1C, RBM26, KPNA1, SAMD4A, PDSS1, BLNK, PGM3, SH3BP5L, VBP1, NOC3L, FBXO32, ASXL3,
LHX6, DYNC1H1, SIL1, TIPRL, IL17RE, RAPH1, ANKRD11, HOXC6, RFX1, SPOCK1, TBX20, ADAM23, LARP1, MCPH1, CHAF1A, NUFIP2, COX8BP, FYB1, ABRAXAS1, GALNT7, PPIE, LBX1, SPHK1, PRPF8, MAK16,
MGAT1, EIF5A, SKIC3, PRDX1, TAF5L, TARDBP, FBXO38, SF3B1, LHX8, PAPOLG, CYFIP2, IFNA13, IRF4, CLK1, LBR, CNIH3, IDE, HMX1, EIF4A2, PATL1, AKT3, PHYKPL, ARAP3, MSR1, EXOSC9,
MEG3, GNG2, EMB, MKRN1, KDM5A, EZH2, CD2AP, DOCK2, DDI2, MTA2, ARHGAP5, DDX1, DDX17, TRIM59, PPHLN1, CDYL2, NECAP1, PTPRR, SDF4, MACO1, SNRPC, ESF1, M6PR, CCDC59, FERMT2,
RWDD4, PLXDC1, RALGAPA1, FRRS1, ZFYVE19, HNRNPUL1, YME1L1, FOXA2, SNIP1, EIF4G2, MAT2B, PRKAB1, TJP1, PRDM13, FOXP2, MTCH2, CRYL1, SMARCA2, FOXI3, SNX5, DNMT1, CXXC4, IPO5, DNAJC21, FAM76B,
CEMIP2, GAD1, PCDHGB6, NIT2, SGO1, AKIRIN2, ACLY, SCAPER, CCT7, RBM5, MYO9A, TBC1D7, GNL3L, PCNP, AQR, ADSL, SNX11, ZBTB44, TMEM167A, SNRPA, COPS7B, PSMD7, ATXN2L, ATF7IP, MCM8,
EPRS1, CDKAL1, SRSF10, WDR75, REV1, RAB3GAP2, EIF4ENIF1, CCNG1, HECTD1, GALNT18, YARS1, USP36, HAUS4, MRPL15, KAT2B, SASH1, TMEM223, SNF8, RBM4B, PSIP1, ATP10B, FIGNL1, SPAST, MTMR3, CDC16,
DUSP11, QPCT, NKX2-2-AS1, TDG, SNORD95, ELOVL7, SERINC1, VDAC2, FBXL2, LETM2, CLK4, SIM2, PRDM2, METTL2A, TFRC, PCDHGA5, SUPV3L1, BARD1, TACC2, FGFR1, ZWILCH, TRA2B, ORC4, HIVEP2, GPBP1L1,
POGZ, EPCAM, ISLR2, CHRNA10, PRRC2B, HSPA5, MED28, MPP3, LONRF1, BBS4, SNORD11, WBP11, PAN3, CASP8AP2, POU2F1, RABEP1, FZD6, UPP1, PCID2, SAP18, NSA2, KIF4A, DDX11, LIMCH1, TBX18,
FZD2, SMNDC1, RNF43, SMAD2, CYRIB, TSPAN11, TAFA2, ATOH1, ITGB3, TMEM11, HTT, BHLHE22, ABCG2, BCAS3, SLC71A1, ORC5, CS, PSAT1, SULF2, TPM3, MANBA, ANAPC5, SKIC8, BOD1L1, YY1,
TMEM165, NCOA4, PRRC2A, PABPC1, VCL, CHEK1, SARNP, TEX10, HIP1R, SSBP4, FAR2, CALU, USP5, FTO, KCNE3, MORF4L1, SNORD69, HOXD11, AFF3, PCDHGB5, DOC2B, DGKI, ATAD1, NR2F2, SEC13,
YBX3, HLCS, KCTD16, ARHGAP23, GAK, DHRS7, PTBP3, ZMAT5, USP28, MFAP2, ANKFY1, FMNL2, RARA, GLE1, RBM27, GJC1, OPA1, NDUFV2, UTP18, MRPL1, MNS1, TMEM59, MPHOSPH8, KMT2E, STT3A,
RFX2, ONECUT3, PCM1, CCNE2, EP400, CCDC6, RAVER1, FBXL3, AKAP8, SLC1A4, PSMD13, FN1, GATA4, ZFP64, RRM1, VPS25, ADAM12, QTGAL, ALX4, KIF2C, SPDYA, TMEM170A, GLYCTK, RSPRY1, METTL6,
TOP3B, PNPT1, INTS3, ATP5PF, POLR3E, ANKLE2, SF3A3, MTREX, MDH1, B3GALNT2, TEKT1, ZDHHC6, BARHL2, SYNCRIP, COG1, PRDM11, SALL1, LRRC36, CBX4, PPP1R3C, PIPOX, BCAT1, ZMIZ2, GTF2H1, ADGRD1,
MCM3, BMI1, MRPS22, RAD1, ATG2B, EPB41L5, TARBP1, CYGB, ARL4D, DNAJC2, ING2, LSG1, DUSP6, WWP2, SUGP1, JMJD1C, MDC1, PPP2R2A, NF1, CCNL1, SUB1, MDM2, YTHDC1, TBC1D16, PRG4,
CTSB, DOCK9, TRIM7, SLC13A2, NMT1, EFL1, ACTR2, RBMS3, RHOA, PELP1, AEN, CCDC66, PRRC2C, SUPT16H, MSI2, P4HA2, IFRD1, ALG13, CCDC14, STARD4, NSD1, BUB1, DMRTA2, TAF1D, NF2,
POLR2E, CDKN2C, ATL3, RNF40, NMD3, POLR3B, BRD8, GMEB1, RNF31, DTL, XTBD1, PIGW, POP5, COL24A1, OTUD4, DIS3, EIF4EBP1, PCGF6, COX20, USP15, LRRC59, ITGAE, THOC5, NPAT, INTS6,
CTCF, PRPF40A, HERPUD1, OSR1, COPS2, ERP29, IGF2BP1, KCTD20, PUM1, RDX, SNORD37, SLC5A5, JADE1, TUBGCP4, PARD3, EVX2, VPS13D, SDK2, PTGR2, SENP3, UBE3A, CNOT7, MYBL1, CENPI, SYT1,
BAG4, PPP1CB, AHSA2P, GSX2, EFCAB6, PDP2, SDAD1, CCDC47, ADAT1, AFG2A, COL6A6, ANXA6, SHF, CYB5B, MAFB, TRRAP, EIF1AX, LPAR2, DNAJC14, NUP54, CPSF2, PKD1L2, PSMC1, STK40, TAF15,
NABP1, PDGFRL, NUP58, GOLGA4, NUP85, CSE1L, CCNE1, MAPK6, DDX50, ASB3, SAMM50, PUS10, IGF2BP3, ZMYM5, RAD54B, MIR382, FGD4, SFPQ, PPP4R3A, FAM13C, RAPGEF4, KIZ, AFTPH, MAPT, METRNL,
UTP15, GLOD4, DAAM1, AIG1, P4HB, BARX1, U2AF2, TMEM39A, UBE2Z, SMG1, RNF19B, FITM2, DDX21, MRI1, ANAPC11, CENPF, POLE4, POLR2B, KCMF1, CRLF1, UBB, VCP, DGCR8, PCDHGA2, HOXB13,
SNTB2, ARCN1, SUGT1, TBKBP1, ALG6, KIF5B, ANKRD17, GHITM, WNK1, ACTR3, RAD51, SCOC, KDM5B, NUDCD3, CUL4B, ATP5F1B, ADAM9, RPN2, BTBD9, EIF2B1, EBF3, MXI1, USP37, PAX9, MIEF1,
OTP, RAB3D, SELENOI, IMPACT, NAA25, FBXO15, H2AZ2, EIF2S2, CCDC127, NFATC3, WDR5, SF1, ALKBH8, INTS2, ARL6IP6, GOSR2, GTF3C4, SESN2, CAPN10, FLT1, TMEM126A, CILK1, DPF2, SOX21, ZNHIT3,
NEUROD2, PWWP2A, DDX19A, RPAIN, CCL25, ARPC2, NRAS, TNFSF18, NDEL1, EIF3B, BRCA2, MORC3, PMPCA, SERPINI1, LTN1, CNOT10, RPRD1B, MOB1A, MARK3, AMPH, PAX7, LIF, MGAT5, FBXL20, DEPTOR,
ZC3H4, LPP, SMARCB1, APBB1IP, RBM17, SHPRH, SNORD53, BUB3, SH3GL2, EIF4E, CDC7, BCAM, CYP51A1, CYP26B1, RNF38, DYNLRB1, KCTD1, MBOAT4, HHEX, MECOM, EIF5B, RSL1D1, MARS1, AP1G1, PALB2,
TERF2, NCKAP1, SAFB, GOT1L1, GABRG3, CSDE1, HIF1A, XPO6, WNT5A, UBA2, PSMD2, STAG3, NUP153, ERI1, ETFDH, CKAP2L, THOC1, CNTN5, EIF5, MFAP3, SNRNP27, GTF3C2, UBE2D3, MATR3, SUSD3,
LMLN, TEAD1, GMCL1, FBXL5, HNRNPD, TMEM87B, BTAF1, AGBL4, TUSC3, NPC2, LHX4, EEF1G, ZMAT2, STRAP, LIMD2, WWOX, COL4A1, TRIM24, VEZF1, NCAPD3, UBA3, UBE2O, SNORD111, FUT8, CPSF3,
COPA, DERA, CECR2, SMPDL3A, LRRC40, AP1B1, HP1BP3, TREX1, LMAN1, ARNT, ARID2, NOL7, BBC3, RICTOR, SLU7, PRMT3, ANAPC7, TOLLIP, MYEF2, SLMAP, NUP214, MDGA2, UBA5, PAOX, SRSF5,
SP8, MRPL47, EIF3J, DYNC1I2, TPX2, TOPBP1, SEC23IP, CCDC112, STAG1, DOCK6, BPTF, POGLUT1, RNPS1, CDC26, ARIH2, LMO2, HMGCR, GFPT2, LYNX1, UBA6, ATM, PIGX, MAMSTR, NEUROG2, PITPNB,
ADM, ATP1B3, SULF1, DLC1, HSPBAP1, TRA2A, ADAM22, CDCA2, NUDT4, CRTC3, RNF121, SPON1, IMMT, DYNC1LI1, PAK2, MSX1, SP9, EIF2A, EXOSC7, LPCAT3, ZWINT, TMEM107, RNF130, LEF1, SCAMP1,
PHOSPHO1, NELL1, TMEM101, SREBF2, ANXA7, CCNB1, SSR1, ZFP57, NUP133, OXSR1, ZCCHC7, NKX3-2, MED7, AHCTF1, KDM5C, STK38, CHMP5, VDAC1, OGA, HMBOX1, PRMT9, RPL23, RAF1, NSUN2, TSG101,
WIPF1, KPNA4, SNRPG, KCTD11, MIS12, GLS2, NUP107, PGD, UCHL5, PDIA5, CLCC1, AP2B1, COL14A1, SRP68, SUMO3, LHX1, PCDHGA7, SEC11A, NAF1, IRX3, SAP30, ANKRD13C, ELP1, PPIH, SDF2,
DLD, UBE2T, TOM1L2, SMU1, ERAL1, PARP2, RTCA, ACTN1, WDR37, EDC3, CANX, PIK3IP1, NUFIP1, CTNNAL1, FYTTD1, TNFRSF1B, MYO3A, METTL5, AHI1, CNEP1R1, ESRRB, L3MBTL2, CCL22, GARS1, ADGRF5,
NPTN, CASC3, FAT3, FXR2, YARS2, HINT1, SEC23B, DHRS3, PRKACA, DDX42, IL13, KLF5, PRDM5, CSAD, RNF20, WT1, CREBBP, CBX5, AKTIP, NUP188, HIPK2, ZMYM4, NDE1, SLC30A5, TMX1,
HSPD1, WASL, NOL8, SCPEP1, BNIP2, MAP2K3, THRA, TPR, TOX2, SRPK1, FGF12, OPRD1, CTNNA3, FAM3C, EIF4A3, RPS6KB1, UBR4, ESCO2, ARRDC3, TRMT61B, MCM5, FGF20, CAPZA2, FOXG1, PTGES3,
DHX15, CNTRL, DEAF1, SNURF, SNORD58B, PDS5B, ASPNAT, CNIH4, TACO1, GNPNAT1, FREM3, LIN52, CD244, PPM1B, NT5C1A, PAPOLA, SCFD1, SNORA75, TET2, CNBP, ATAD5, DNAJC22, MKRN2, DOCK7, RPA1,
CCT5, TSLIG3B, AGFG1, OGG1, SOBP, PTRH2, HSPA9, XRN1, NR5A2, SPEF1, PHEX, SRSF1, SLC30A7, POLE, SNORD104, NLK, GABPA, VPS11, PPP1R8, INPP5D, TIA1, CCPG1, FAF2, MAML3, CSNK1A1,
RPL37A, NAPG, USP9X, PTPN2, PANK3, RXFP3, XPO1, PCDH17, CDC37, TLK2, JAM2, MYH9, PMS2, TIMM23, HOXD12, ZKSCAN1, PNN, SAAL1, LMNB1, PAX8, HNRNPAB, PLA2R1, EPC1, KIF18A, ITGB1,
PGAM1, OSTM1, SUPT20H, UQCRC1, ATG12, TTC28, CC2D2A, SNORD8, SDK1, THADA, TTF2, FBXL13, RMDN3, PPP2R2C, FUBP3, TIMM17A, UBE2D2, CBX8, ANKHD1, CTNNB1, TRIM25, QRICH1, HLTF, PHF3, PTP4A1,
CAMTA1, POLR3A, DDX52, NDUFS1, ZFHX3, CTDSPL2, LDLR, CNOT8, NOL9, SLC35E2A, CNN3, ATPAF1, LZTS1, MIA2, CDO1, KDM3A, LARP4B, TUBGCP3, BRD7, STX7, THYN1, R3HDM1, AIMP1, SLC39A10, ITPRIP,
RAP1B, EIF3L, HOXB4, ARK2C, TTK, MME, UBAP2, KLHL10, SNRPE, DHX30, NUDCD2, IPO11, TTC19, SLC2A1, GATAD2A, NUP93, PSMD5, URGCP, NR2E1, MAST4, GATAD2B, BCL11B, SNRPD3, ELF2, NCOR1,
CCT6A, GDI2, GABPB1, SPAG17, STX12, ADRB3, GPRC6A, EIF3E, NSRP1, PPP2R5E, DMTF1, AGPAT5, NUDT21, ZMAT4, CHRM4, SLC23A2, SPSB4, KIF22, FAM168A, ZSWIM6, TSN, GAPVD1, SARAF, SLC17A6, CSPP1,
CBLN1, UBR5, NAV2, ZCCHC10, XPO7, TGS1, APBB2, TOM1L1, NMNAT2, DHX36, ZNG1A, ERLEC1, PELI1, CHORDC1, PDHB, MAPK9, RNF34, EVX1, NFIX, ORC2, NEO1, MYO5A, TMEM278, NDUFA7, LNPEP,
NKX2-3, CLTA, COG5, COL23A1, SINHCAF, GPT2, COPB2, PSMD1, KIF2A, MYLK3, HMGCLL1, CUL1, HMOX1, ZC3HC1, CELF6, TRIML2, RAI1, TOR1AIP2, VTI1A, THOC2, ZFR, YLPM1, ALYREF, HNRNPU, SOX30,
LAMA1, FLNB, ASPM, DCTN4, ARHGAP35, PIK3CD, RNF185, PKD1L3, CSMD1, SCARNA10, ASH1L, MSMO1, POLA1, PLAGL2, DHFR, ANK1, ITGA1, EML6, PIGF, DHX40, NRAP, HSPH1, NFAT5, FANCM, STK10,
HNRNPH1, SOX9, TRIT1, ARSG, PGAM5, RBM22, AXIN2, ANLN, UTP6, ATP11B, AP4E1, ELAVL1, PABPC4, MFAP4, CSTF3, ANAPC1, YIPF5, MLX, SRSF11, E2F3, AFDN, HAT1, OASL, PCIF1, PCBP2,
LARP4, SEC61A1, PPIA, TXNRD1, PLEKHM1, SQLE, LIG1, AP3D1, TPM4, MKI67, EXOSC10, CMTM6, RPN1, PKN2, NAP1L1, MIR103A1, RTEL1, SLC25A36, LSM14A, GGNBP2, DHX8, ERCC5, SMARCD2, TBXAS1, EPN2,
CADM2, CDK8, CYP4X1, YPEL1, SEH1L, SLC25A33, SUV39H2, RAD23B, FBLL1, RUMY1, SCN8A, TFAM, NCOA3, PITX2, TIMP2, KNL1, CRNKL1, RANBP2, MELK, SPG7, CACNA1E, PRDX6, BCL11A, NRXN1, BSDC1,
PDE4A, HOXC12, MTPAP, CDK5RAP2, LUC7L3, ITLN1, TXNL1, SPG21, ZDHHC16, ABT1, LRRC34, SMARCA4, TFG, RPRD2, HOXC11, TOP3A, PPRC1, MSH2, HMGXB3, SGCE, FTSJ3, RALB, SLC38A4, FLCN, PHC2,
CCSER1, ACSL1, USP1, SIX3, N4BP1, UQCR10, SEC24C, KAT7, DIDO1, GTF2E2, RARS2, RBBP4, URB1, SP5, FRMD5, SYNGR1, ZEB2, GPAT4, NCAPD2, HAND1, JARID2, NAA15, MIR134, WDR12, RBM4,
CTBP2, GIGYF2, PTGFRN, TBX2, DDX56, OTUD6B, FBXO11, MAPRE2, TMEM220, MAT2A, USP7, INHBB
